Set: abnormal pns glial cell morphology
Species: Mus musculus (genes given as human orthologs)
Database: Harmonizome dataset MPO Gene-Phenotype Associations
Description: any structural anomaly of non-neuronal cells that form the myelin insulation of nervous pathways, guide neuronal migration during development, and exchange metabolites with neurons (Mammalian Phenotype Ontology, MP_0001105)
Link: http://www.informatics.jax.org/searches/Phat.cgi?id=MP:0001105
Set type: phenotype
Association: gene-phenotype associations from phenotyping studies of knockout mice
Measurement: association by various assays depending on phenotype

Genes (35):
- SOX10 (SRY-box transcription factor 10)
- ABCD1 (ATP binding cassette subfamily D member 1)
- CHST14 (carbohydrate sulfotransferase 14)
- NGFR (nerve growth factor receptor)
- ERBB2 (erb-b2 receptor tyrosine kinase 2)
- PRX (periaxin)
- LAMA4 (laminin subunit alpha 4)
- CLDN19 (claudin 19)
- LARGE1 (LARGE xylosyl- and glucuronyltransferase 1)
- IL6ST (interleukin 6 cytokine family signal transducer)
- ADAM22 (ADAM metallopeptidase domain 22)
- DST (dystonin)
- LGI4 (leucine rich repeat LGI family member 4)
- POU3F1 (POU class 3 homeobox 1)
- EGR2 (early growth response 2)
- ERBB3 (erb-b2 receptor tyrosine kinase 3)
- IGHMBP2 (immunoglobulin mu DNA binding protein 2)
- SERPINE2 (serpin family E member 2)
- PSAP (prosaposin)
- ADGRG6 (adhesion G protein-coupled receptor G6)
- MAG (myelin associated glycoprotein)
- L1CAM (L1 cell adhesion molecule)
- LPIN1 (lipin 1)
- SCARB2 (scavenger receptor class B member 2)
- BASP1 (brain abundant membrane attached signal protein 1)
- CHAT (choline O-acetyltransferase)
- GJB1 (gap junction protein beta 1)
- LAMA2 (laminin subunit alpha 2)
- PMP22 (peripheral myelin protein 22)
- MPZ (myelin protein zero)
- ARSA (arylsulfatase A)
- NRG1 (neuregulin 1)
- LPAR1 (lysophosphatidic acid receptor 1)
- LAMC1 (laminin subunit gamma 1)
- HSPG2 (heparan sulfate proteoglycan 2)
